Gene set: yy2
Organism: Homo sapiens
Source: Harmonizome dataset GeneRIF Biological Term Annotations
Set type: biological term
Association: gene-biological term associations from literature-supported statements describing functions of genes
Measurement: association by literature curation
YY2 transcription factor. The protein encoded by this gene is a transcription factor that includes several Kruppel-like zinc fingers in its C-terminal region. It possesses both activation and repression domains, and it can therefore have both positive and negative effects on the transcription of target genes. This gene has an intronless coding region, and it appears to have arisen by retrotransposition of the related YY1 transcription factor gene, which is located on chromosome 14. [provided by RefSeq, May 2010] (NCBI Entrez Gene Database, 404281)

Genes (2):
- YY2 (YY2 transcription factor)
- YY1 (YY1 transcription factor)
